Organism: Homo sapiens
Source: Enrichr library DisGeNET
Set type: genes associated with a disease
Resource: https://www.disgenet.org

Genes (21):
- AIPL1 (AIP like 1 HSP90 co-chaperone)
- CEP290 (centrosomal protein 290)
- CRB1 (crumbs cell polarity complex component 1)
- CRX (cone-rod homeobox)
- GDF6 (growth differentiation factor 6)
- GUCY2D (guanylate cyclase 2D, retinal)
- IFT140 (intraflagellar transport 140)
- IMPDH1 (inosine monophosphate dehydrogenase 1)
- IQCB1 (IQ motif containing B1)
- KCNJ13 (potassium inwardly rectifying channel subfamily J member 13)
- LCA5 (lebercilin LCA5)
- LRAT (lecithin retinol acyltransferase)
- NMNAT1 (nicotinamide nucleotide adenylyltransferase 1)
- PAX6 (paired box 6)
- PCYT1A (phosphate cytidylyltransferase 1A, choline)
- RD3 (RD3 regulator of GUCY2D)
- RDH12 (retinol dehydrogenase 12)
- RPE65 (retinoid isomerohydrolase RPE65)
- RPGRIP1 (RPGR interacting protein 1)
- SPATA7 (spermatogenesis associated 7)
- TULP1 (TUB like protein 1)

Set: Abnormality of the optic disc
